Disease: Shukla-Vernon syndrome
Species: Rattus norvegicus
Database: Rat Genome Database disease ontology annotations
Description: A syndrome characterized by global developmental delay, variably impaired intellectual development, variable dysmorphic features, and behavioral abnormalities, including autism spectrum disorder and ADHD that has material basis in hemizygous mutation in the BCORL1 gene on chromosome Xq26.1.
Identifier: DOID:0111841
Synonyms: BCORL1-RELATED CONDITION; SHUVER
Parent terms: is a X-linked recessive disease; is a syndrome; is a Neurodevelopmental Disorders
Evidence codes: ISO sequence orthology

Genes annotated directly (1):
- Bcorl1 (BCL6 co-repressor-like 1): ISO from OMIM; ISO from ClinVar PMID:23092983
